Organism: Danio rerio
Source: Gene Ontology annotations
Aspect: molecular function
Evidence codes: IEA electronic annotation; ISS sequence or structural similarity

Genes annotated directly (2):
- wdr91 (WD repeat domain 91): enables, IEA; ISS
- wdr81 (WD repeat domain 81): enables, ISS

GO term: phosphatidylinositol 3-kinase inhibitor activity
Binds to and decreases the activity of a phosphatidylinositol 3-kinase (PI3K).
Identifier: GO:0141039
Parent terms: is a phosphatidylinositol 3-kinase regulator activity
